split hand-foot malformation 1 with sensorineural hearing loss
Danio rerio, Alliance of Genome Resources disease annotations

A split-hand/foot malformation characterized by split-hand/foot malformation and sensorineural hearing impairment that has material basis in homozygous mutation in the DLX5 gene on chromosome 7q21.

Identifier: DOID:0090024
Synonyms: congenital deafness and split hands and feet; congenital deafness with split hands and feet; SHFM1D; split-hand/foot malformation 1 with sensorineural hearing loss, autosomal recessive
Parent terms: is a autosomal recessive disease; is a split hand-foot malformation; is a sensorineural hearing loss; is a Congenital Foot Deformities; is a Congenital Hand Deformities
Evidence codes: IEA electronic annotation

Associated genes (1):
- dlx5a (distal-less homeobox 5a): implicated via orthology, IEA based on DLX5 (Hsa)
